Organism: Homo sapiens
Source: Human Phenotype Ontology gene annotations

Genes with this phenotype in their diseases (1):
- GPC6 (glypican 6): autosomal recessive omodysplasia (OMIM:258315)

Phenotype: Anterolateral radial head dislocation
A dislocation of the head of the radius from its socket in the elbow joint in an anterolateral direction.
Identifier: HP:0005050
Synonyms: Anterior/lateral radial head dislocation
Parent terms: is a Dislocated radial head
